Organism: Homo sapiens
Source: miEAA, miRPathDB GO Biological process mature

microRNAs (4):
hsa-miR-9-3p, hsa-miR-331-3p, hsa-miR-9-5p, hsa-miR-4693-5p

microRNA set: cardiac muscle cell myoblast differentiation
